regulation of mRNA export from nucleus
Canis lupus familiaris, Gene Ontology annotations

Any process that modulates the frequency, rate or extent of the directed movement of mRNA from the nucleus to the cytoplasm.

Identifier: GO:0010793
Parent terms: is a regulation of RNA export from nucleus; is a regulation of ribonucleoprotein complex localization
Regulates: regulates mRNA export from nucleus
Aspect: biological process
Evidence codes: IEA electronic annotation

Genes annotated directly: involved in, IEA (5):
NSUN2, IWS1, HHEX, SETD2, WNK1
